JUN (Jun proto-oncogene, AP-1 transcription factor subunit)
Homo sapiens, ChEA3 tissue library, heart

Content: genes co-expressed with the factor in samples of this tissue

Co-expressed genes (300):
EGR1, PPP1R15A, RRAD, IER2, NOTCH1, RASIP1, FOSB, FOS, HSPA1B, JUND, CH507-42P11.8, NPPC, SLC27A3, CSRNP1, SCARF1, ATF3, BHLHE40, ZFP36L2, DUSP1, PLVAP, NPR1, ZFP36, PLXND1, ZFP57, EGR2,
HIC1, RHOB, UBE2O, DUSP8, MCL1, RND1, DLL4, HBZ, BCAR1, RASSF1, NR4A1, ARAP3, KLF6, RARA, STOML3, MAMDC4, NT5DC4, UBALD1, TRIM50, KMT2B, TMC6, CLEC2L, GRM2, B3GNT8, ERF,
NRARP, HBEGF, HSPA1A, DNAJB1, DUSP2, MIB2, NR4A3, OTUD1, SELE, ITPRIP, B4GALNT3, ACKR3, CASZ1, CXCL2, C2CD4B, KLF4, IER5L, OTOF, IGHMBP2, TYK2, AC255361.1, GPBAR1, PIM3, SOX8, REXO1,
LYL1, SCGN, IRF2BP2, SRF, JUNB, ARC, RHOT2, SCRIB, SPPL2B, RAMP2, MYO15B, TEDC1, KLHL21, LRFN4, PPP1R37, SCT, INTS15, LRCH4, FBRSL1, BICRA, HSPB2-C11orf52, RNF40, PPIF, NR4A2, ESAM,
HSPB1, SH2D3C, RAI1, CIC, ACAP3, MAFF, PLCD1, PHRF1, SOCS3, ADORA2A, RASD1, IRF2BPL, ENG, WIZ, RPIA, RGS12, LTBP4, ARHGEF1, ANAPC2, MAP2K7, ANKRD54, AHDC1, ASPSCR1, GPR3, GATA6,
UBC, INPP5E, PHLDB1, GIT1, SERTAD1, ARHGEF17, TSPAN9, HGFAC, FAM43A, TCF21, ZC3H3, ZBTB17, SH2B1, PALD1, NFIL3, DDX49, OBP2A, AFAP1L1, TIE1, USP2, THBD, HSPA6, ST6GALNAC4, AJM1, TELO2,
FUT1, HBZP1, INTS11, TRIM74, HEY2, GAK, DAB2IP, UCKL1, ZNF276, ARHGAP23, BCAS2, PACS2, CX3CL1, INTS1, HES4, SLC25A6, PANK4, CASKIN2, CTU2, IRF7, MTSS2, FAM81A, SGTA, MLLT1, MAFG,
SBNO2, IL33, ATP2A3, HBE1, EGFL7, HCRT, ZBTB48, TMEM108, MYO18A, DGKD, ETS1, CENPT, SSBP4, RADIL, PHF2, CLASRP, FHIP1B, VARS2, LTK, TLE2, GBA2, PIAS4, A4GALT, YJU2B, EXOC3L1,
GEM, COL20A1, GRK5, TFEB, MED15, ELL, CD83, VPS37B, DOT1L, MYH7B, DENND4B, ABHD17A, RAB40C, SAP25, LRWD1, VPS28, TRIB1, CREB5, SART1, CTBP1, STRN4, METRNL, TRIR, SEMA4C, TMEM86B,
TIPARP, PMPCA, CCL4L2, BOP1, RGS3, RP11-5P18.10, KCNH3, ZNF467, TECPR1, FOSL2, GADD45B, RALGDS, CD163L1, BRF1, TP53TG5, MAPK8IP3, CORO6, MYL3, PNKP, PTGS2, MAP2K2, ETS2, GNA11, GTPBP6, TNN,
SCAF1, CYTH1, ABCD1, HSF1, FAAP100, SOX7, ADGRA2, ZNF787, RABEP2, SBF1, REPIN1, MUS81, DVL2, OASL, CARS2, JPH2, GPSM1, ZFPM1, MBD3, SPSB3, TMEM201, LRP5, ARRDC1, SHC2, ECI1,
FZD9, MRPL2, STING1, NOS3, NFKBIZ, BAG6, C22orf39, STXBP1, NFKB2, SLC19A2, TIMM44, ZNF331, HSPH1, SLC12A9, ADAT3, MAN2C1, CSF3, C8orf82, TBC1D10B, CCDC9, LIMS2, N4BP3, BRAT1, PRKAR1B, PRR14
